developmental and epileptic encephalopathy 35
Mus musculus, Alliance of Genome Resources disease annotations

A developmental and epileptic encephalopathy characterized by seizure onset in the first months of life, absence of normal development and absence of myelination of early neurological structures that has material basis in homozygous or compound heterozygous mutation in the ITPA gene on chromosome 20p13.

Identifier: DOID:0080458
Synonyms: DEE35; early infantile epileptic encephalopathy 35; EIEE35; ITPA-related encephalopathy
Parent terms: is a early infantile epileptic encephalopathy; is a autosomal recessive disease; is a developmental and epileptic encephalopathy
Evidence codes: IEA electronic annotation

Associated genes (1):
- Itpa (inosine triphosphatase (nucleoside triphosphate pyrophosphatase)): implicated via orthology, IEA based on ITPA (Hsa)
